Histoplasma capsulatum var. duboisii H88: curated Gene Ontology annotations
Source: UniProt-GOA
Evidence codes: ISS sequence or structural similarity

endoplasmic reticulum membrane (cellular component, GO:0005789)
- SEC11 (Signal peptidase complex catalytic subunit SEC11): located in, ISS

signal peptidase activity (molecular function, GO:0009003)
- SEC11: enables, ISS
